Set: hepatobiliary
Species: Homo sapiens
Database: Harmonizome dataset GeneRIF Biological Term Annotations
Set type: biological term
Association: gene-biological term associations from literature-supported statements describing functions of genes
Measurement: association by literature curation

Genes (15):
- TBX21 (T-box transcription factor 21)
- NR1H4 (nuclear receptor subfamily 1 group H member 4)
- SLC29A2 (solute carrier family 29 member 2)
- SLC28A2 (solute carrier family 28 member 2)
- RETN (resistin)
- SLC29A1 (solute carrier family 29 member 1 (Augustine blood group))
- ABCG8 (ATP binding cassette subfamily G member 8)
- FOXL2 (forkhead box L2)
- ABCB11 (ATP binding cassette subfamily B member 11)
- MIR9-1 (microRNA 9-1)
- SLC28A1 (solute carrier family 28 member 1)
- MIR9-3 (microRNA 9-3)
- MIR9-2 (microRNA 9-2)
- GATA3 (GATA binding protein 3)
- ABCC2 (ATP binding cassette subfamily C member 2)
